Relations of Saccharomyces cerevisiae MTF1 in curated interaction databases, through Pathway Commons

MTF1 interacts with CCR4 (BioGRID) [PMID 29158339]; SSA1 (IntAct) [PMID 19536198].